Organism: Rattus norvegicus
Source: miEAA, GO Annotations indirect mature

microRNAs (4):
rno-miR-146a-5p, rno-miR-203a-3p, rno-miR-351-3p, rno-miR-17-5p

microRNA set: positive regulation of T cell proliferation (GO:0042102)
